Organism: Homo sapiens
Source: Harmonizome dataset GO Biological Process Annotations 2023
Set type: biological process
Association: gene-biological process associations from curated gene annotations
Measurement: association by literature curation

Genes (8):
- SLC3A2 (solute carrier family 3 member 2)
- SLC7A9 (solute carrier family 7 member 9)
- SLC1A4 (solute carrier family 1 member 4)
- SLC7A11 (solute carrier family 7 member 11)
- SLC1A1 (solute carrier family 1 member 1)
- SLC7A5 (solute carrier family 7 member 5)
- SLC43A2 (solute carrier family 43 member 2)
- CTNS (cystinosin, lysosomal cystine transporter)

Gene set: sulfur amino acid transport
The directed movement of amino acids containing sulfur (cystine, methionine and their derivatives) into, out of or within a cell, or between cells, by means of some agent such as a transporter or pore. (Gene Ontology, GO_0000101)
Link: http://amigo.geneontology.org/amigo/term/GO_0000101
